Organism: Mus musculus
Source: miEAA, miRPathDB GO Molecular function mature

microRNAs (8):
- mmu-miR-337-3p
- mmu-miR-207
- mmu-miR-5124a
- mmu-miR-540-5p
- mmu-miR-3086-3p
- mmu-miR-764-3p
- mmu-miR-344-3p
- mmu-miR-344c-3p

microRNA set: transferase activity transferring acyl groups
